# histone H3K9 acetyltransferase activity

Organism: Sus scrofa
Source: Gene Ontology annotations
Aspect: molecular function
Evidence codes: IEA electronic annotation

Catalysis of the reaction: acetyl-CoA + histone H3 L-lysine (position 9) = CoA + histone H3 N6-acetyl-L-lysine (position 9).

Genes annotated directly (2):
- KAT2A (lysine acetyltransferase 2A): enables, IEA
- KAT2B (lysine acetyltransferase 2B): enables, IEA

Identifier: GO:0043992
Synonyms: histone acetylase activity (H3-K9 specific); histone acetyltransferase activity (H3-K9 specific); histone H3-K9 acetyltransferase activity; histone lysine N-acetyltransferase activity (H3-K9 specific)
Parent terms: is a histone H3 acetyltransferase activity
